# hemolytic anemia

Organism: Homo sapiens
Source: Harmonizome dataset GWASdb SNP-Disease Associations
Set type: disease
Association: gene-disease associations by manual GWAS curation
Measurement: genetic association by data aggregation from genome-wide association and other genetic association studies

A type of anemia caused by premature destruction of red blood cells (hemolysis). (Human Phenotype Ontology, HP_0001878)

Genes (204):
HK1, FN3KRP, TMPRSS6, GCK, HFE, ABCB11, PRKAG2, PRKCE, CDKAL1, ANK1, G6PC2, MYO9B, SPTA1, ATP11AUN, CRIPT, YKT6, MPST, SLC30A8, ATP6V1E2, TCF7L2, CMTM8, SMAD1, SULT1C5P, HPCAL1, ALX4,
IFTAP, MAEL, UBN1, LOC643339, PPL, EPAS1, PSD3, OCA2, PNMA2, HGF, PDGFRL, PIGF, SDHAP3, GYPC, OLAH, UNC13A, CAMKMT, GRXCR1, CAB39L, GALNS, TCF7L1, ASPDH, CACNA1C, WDR7, NUP35,
NFASC, PARVB, PRDM16, BABAM2, CEP128, BANK1, ADH4, UNQ6494, CSF3R, FSTL4, ARHGAP15, PALLD, CHADL, OTULIN, NOSTRIN, AGAP1, L3MBTL2, PACRG, CSMD1, RBFOX1, RGS21, DUSP19, ASB2, DMRT1, MBNL2,
PCCA, DLG2, MYO3B, LOC339529, PHTF2, CD200R1, EXT2, CLVS1, GRIK2, PPFIBP2, WNT3, TRHDE, CWC22, OTX2-AS1, CRTAC1, MYRIP, NRG3, DAO, MDGA2, OSBPL6, ZNF652, MECOM, SERGEF, GLDC, SULT1C4,
USH2A, RETREG1, CASP3, NELL1, ACVR1B, OR2L13, IGF2BP3, TAFA5, NBEA, PTPRD, CLSTN2, TNIK, OTOG, SLC16A9, NRIP1, DPYSL2, EPHA7, LHPP, CFAP251, NPM2, ARSB, KCNQ3, FAM171A1, GLYR1, AVL9,
EP300, CTBP2, HDAC4, DGKB, THSD4, ATP6V1B2, LINC00578, ENTPD3, CEP63, ANO6, FBLN2, ASTN2, GPC6, FRMD4A, LOC100507424, NRXN1, ATXN8OS, ADH7, PIGB, DUOXA1, CCDC138, IQSEC3, HACE1, ABCB1, CTNNA2,
IGF1R, DUOX2, FSTL5, OSBPL5, GSDMC, LTA, GLIS3, MAP7, KDM4B, ZNF804B, NT5DC3, CDCP1, TMEM132D, GABBR2, PDE4D, UBTD1, DAGLB, RAB27A, DEPDC1B, KCNH5, SLC45A2, CRPPA, NFATC4, ARL15, SOCS5,
MINDY4, FREM2, RPL34, PDE7B, FAT3, ITPR2, FAM161A, DTX3L, CFH, FGFR2, URB1, C5, B3GAT2, ADRA1A, SLC4A7, RANGAP1, NUDT3, PHF21B, RYR2, WHRN, TLL1, ASRGL1, SORD, SGCD, CDH22,
TRAPPC9, POU2F3, MOV10L1, CCT4

Link: http://jjwanglab.org/gwasdb/gwasdb2/gwasdb2/go_trait/DOID:583
